Wwtr1 (WW domain containing transcription regulator 1)
Mus musculus, TFLink, small-scale evidence

Targets (4):
- Glis3 (GLIS family zinc finger 3): inferred by curator [TRRUST]; PMID 19273592, 29087512
- Ofd1 (OFD1, centriole and centriolar satellite protein): inferred by curator [TRRUST]; PMID 29087512, 17251353
- Tsc1 (TSC complex subunit 1): inferred by curator [TRRUST]; PMID 29087512, 17251353
- Zeb1 (zinc finger E-box binding homeobox 1): inferred by curator [TRRUST]; PMID 20207963, 29087512
